Disease: Crescendo Transient Ischemic Attacks
Species: Homo sapiens
Database: DisGeNET, all sources
UMLS: C0751021
Class: Disease or Syndrome

Score 0.3 or more (10):
ADORA1, BAD, C3, CASP9, ILK, SOD1, SOD2, HTRA2, CYCS, NDRG2
